Gene list: caffeic acid BOSS
Species: Homo sapiens
Database: Enrichr library DSigDB
Set type: genes related to a drug: targets, kinase assay hits, perturbation signatures and literature links
Resource: http://tanlab.ucdenver.edu/DSigDB/DSigDBv1.0/

Genes (50):
- ABCA1 (ATP binding cassette subfamily A member 1)
- ACHE (acetylcholinesterase (Yt blood group))
- ALOX5 (arachidonate 5-lipoxygenase)
- ALPL (alkaline phosphatase, biomineralization associated)
- ATP8A2 (ATPase phospholipid transporting 8A2)
- AURKB (aurora kinase B)
- BBS9 (Bardet-Biedl syndrome 9)
- BCL2 (BCL2 apoptosis regulator)
- CASP3 (caspase 3)
- CBL (Cbl proto-oncogene)
- CYCS (cytochrome c, somatic)
- CYGB (cytoglobin)
- EHMT2 (euchromatic histone lysine methyltransferase 2)
- ESR2 (estrogen receptor 2)
- GAA (alpha glucosidase)
- GAPDH (glyceraldehyde-3-phosphate dehydrogenase)
- GFER (growth factor, augmenter of liver regeneration)
- GINS1 (GINS complex subunit 1)
- GLS (glutaminase)
- GPX1 (glutathione peroxidase 1)
- HSD17B10 (hydroxysteroid 17-beta dehydrogenase 10)
- HSP90AA1 (heat shock protein 90 alpha family class A member 1)
- ICAM1 (intercellular adhesion molecule 1)
- IL6 (interleukin 6)
- INS (insulin)
- IRF6 (interferon regulatory factor 6)
- ISYNA1 (inositol-3-phosphate synthase 1)
- KDM4E (lysine demethylase 4E)
- LCN1 (lipocalin 1)
- LDHA (lactate dehydrogenase A)
- MCL1 (MCL1 apoptosis regulator, BCL2 family member)
- MMP1 (matrix metallopeptidase 1)
- MMP9 (matrix metallopeptidase 9)
- MPI (mannose phosphate isomerase)
- MPO (myeloperoxidase)
- MTOR (mechanistic target of rapamycin kinase)
- OPTN (optineurin)
- PHETA1 (PH domain containing endocytic trafficking adaptor 1)
- POLD4 (DNA polymerase delta 4, accessory subunit)
- PTGS1 (prostaglandin-endoperoxide synthase 1)
- REXO1L1P (REXO1 like 1, pseudogene)
- RNASEH2A (ribonuclease H2 subunit A)
- ROS1 (ROS proto-oncogene 1, receptor tyrosine kinase)
- SHCBP1 (SHC binding and spindle associated 1)
- SLC7A1 (solute carrier family 7 member 1)
- SOD1 (superoxide dismutase 1)
- TAOK1 (TAO kinase 1)
- TNF (tumor necrosis factor)
- TYR (tyrosinase)
- XDH (xanthine dehydrogenase)
